# Cohesin core heterodimer

Organism: Homo sapiens
Source: Enrichr library Jensen COMPARTMENTS
Set type: proteins located in a subcellular compartment
Resource: http://compartments.jensenlab.org/

Genes (19):
- CHTF18 (chromosome transmission fidelity factor 18)
- ESPL1 (extra spindle pole bodies like 1, separase)
- GMNN (geminin DNA replication inhibitor)
- MAU2 (MAU2 sister chromatid cohesion factor)
- NIPBL (NIPBL cohesin loading factor)
- PDS5A (PDS5 cohesin associated factor A)
- PIAS2 (protein inhibitor of activated STAT 2)
- POLL (DNA polymerase lambda)
- PTPA (protein phosphatase 2 phosphatase activator)
- RAD18 (RAD18 E3 ubiquitin protein ligase)
- RAD21 (RAD21 cohesin complex component)
- RAD21L1 (RAD21 cohesin complex component like 1)
- RNF4 (ring finger protein 4)
- SGO1 (shugoshin 1)
- SMC1A (structural maintenance of chromosomes 1A)
- SMC1B (structural maintenance of chromosomes 1B)
- SMC3 (structural maintenance of chromosomes 3)
- STAG1 (STAG1 cohesin complex component)
- STAG3 (STAG3 cohesin complex component)
